Organism: Rattus norvegicus
Source: Enrichr library MoTrPAC 2023
Set type: genes responding to endurance training in rat tissues
Resource: https://motrpac-data.org/

Up-regulated or higher (20):
Rps26l5 Rps16 LOC100362366 Inpp5j mt-Nd1 Adamtsl2 Rps24 Rpl17 Hsd11b2 AABR07024139.1 mt-Nd6 Myl6 Sf3b4 Rogdi Dnm2 mt-Atp6 AC094643.2 Fam131a Atp5if1 Por

Down-regulated or lower (21):
- AABR07064503.1
- Agl (amylo-alpha-1,6-glucosidase and 4-alpha-glucanotransferase)
- Akap11 (A-kinase anchoring protein 11)
- Ankrd26 (ankyrin repeat domain 26)
- Birc6 (baculoviral IAP repeat-containing 6)
- Crocc (ciliary rootlet coiled-coil, rootletin)
- Fam43a (family with sequence similarity 43, member A)
- Gpm6a (glycoprotein m6a)
- Hoxa3 (homeobox A3)
- Itpr1 (inositol 1,4,5-trisphosphate receptor, type 1)
- Phip (PHIP subunit of CUL4-Ring ligase complex)
- Sema3d (semaphorin 3D)
- Sim1 (SIM bHLH transcription factor 1)
- Slco1a6 (solute carrier organic anion transporter family, member 1a6)
- Slco4c1 (solute carrier organic anion transporter family, member 4C1)
- Smg1 (SMG1, nonsense mediated mRNA decay associated PI3K related kinase)
- Spopl (speckle type BTB/POZ protein like)
- Tmc5 (transmembrane channel-like 5)
- Usp53 (ubiquitin specific peptidase 53)
- Zfyve16 (zinc finger FYVE-type containing 16)
- Zyg11b (zyg-11 family member B, cell cycle regulator)

Set: T59-Kidney Female 1W
